Organism: Homo sapiens
Source: Gene Ontology annotations
Aspect: biological process
Evidence codes: IDA direct assay; IEA electronic annotation; ISS sequence or structural similarity; NAS non-traceable author statement; TAS traceable author statement

Genes annotated directly (9):
- ACOT11 (acyl-CoA thioesterase 11): involved in, ISS; IEA
- ALDH18A1 (aldehyde dehydrogenase 18 family member A1): involved in, IEA
- ERO1A (endoplasmic reticulum oxidoreductase 1 alpha): involved in, TAS PMID:10671517
- FGF16 (fibroblast growth factor 16): involved in, TAS PMID:9473496
- GLRX2 (glutaredoxin 2): involved in, NAS PMID:11397793
- HMGCS2 (3-hydroxy-3-methylglutaryl-CoA synthase 2): involved in, IEA
- TOP1 (DNA topoisomerase I): involved in, IEA
- TRPV2 (transient receptor potential cation channel subfamily V member 2): acts upstream of or within, IDA PMID:10201375
- UCP1 (uncoupling protein 1): involved in, ISS; IEA

Further genes annotated to more specific terms (118):
- THBS1 (thrombospondin 1)
- HSBP1 (heat shock factor binding protein 1)
- CIRBP (cold inducible RNA binding protein)
- NUP160 (nucleoporin 160)
- HSPB1 (heat shock protein family B (small) member 1)
- NTSR1 (neurotensin receptor 1)
- DAXX (death domain associated protein)
- TAC4 (tachykinin precursor 4)
- HMOX1 (heme oxygenase 1)
- EIF2B3 (eukaryotic translation initiation factor 2B subunit gamma)
- NOS3 (nitric oxide synthase 3)
- JUND (JunD proto-oncogene, AP-1 transcription factor subunit)
- BAG3 (BAG cochaperone 3)
- HSF1 (heat shock transcription factor 1)
- CRYAA (crystallin alpha A)
- CLPB (ClpB family mitochondrial disaggregase)
- HSPA6 (heat shock protein family A (Hsp70) member 6)
- UCP2 (uncoupling protein 2)
- TRPV1 (transient receptor potential cation channel subfamily V member 1)
- SCN11A (sodium voltage-gated channel alpha subunit 11)
- STUB1 (STIP1 homology and U-box containing protein 1)
- PRDM12 (PR/SET domain 12)
- SUMO1 (small ubiquitin like modifier 1)
- HSBP1L1 (heat shock factor binding protein 1 like 1)
- METRNL (meteorin like, glial cell differentiation regulator)
- EIF2AK3 (eukaryotic translation initiation factor 2 alpha kinase 3)
- PDCD6 (programmed cell death 6)
- EPHB1 (EPH receptor B1)
- RNF34 (ring finger protein 34)
- HDAC6 (histone deacetylase 6)
- DNAJC3 (DnaJ heat shock protein family (Hsp40) member C3)
- SAXO1 (stabilizer of axonemal microtubules 1)
- SLU7 (spliceosome associated SLU7)
- HSPB6 (heat shock protein family B (small) member 6)
- IGF1 (insulin like growth factor 1)
- DNAJA3 (DnaJ heat shock protein family (Hsp40) member A3)
- SLC9A1 (solute carrier family 9 member A1)
- ZNF516 (zinc finger protein 516)
- PRKACA (protein kinase cAMP-activated catalytic subunit alpha)
- HSPD1 (heat shock protein family D (Hsp60) member 1)
- CHRNA7 (cholinergic receptor nicotinic alpha 7 subunit)
- SLC25A27 (solute carrier family 25 member 27)
- TRPV4 (transient receptor potential cation channel subfamily V member 4)
- TRPM8 (transient receptor potential cation channel subfamily M member 8)
- GCLC (glutamate-cysteine ligase catalytic subunit)
- MAP2K7 (mitogen-activated protein kinase kinase 7)
- MTOR (mechanistic target of rapamycin kinase)
- DNAJA2 (DnaJ heat shock protein family (Hsp40) member A2)
- ATXN3 (ataxin 3)
- EIF2B1 (eukaryotic translation initiation factor 2B subunit alpha)
- TPR (translocated promoter region, nuclear basket protein)
- YWHAE (tyrosine 3-monooxygenase/tryptophan 5-monooxygenase activation protein epsilon)
- EIF2AK4 (eukaryotic translation initiation factor 2 alpha kinase 4)
- CARTPT (CART prepropeptide)
- DNAJB1 (DnaJ heat shock protein family (Hsp40) member B1)
- APPL2 (adaptor protein, phosphotyrosine interacting with PH domain and leucine zipper 2)
- GMPR (guanosine monophosphate reductase)
- IRAK1 (interleukin 1 receptor associated kinase 1)
- SOD1 (superoxide dismutase 1)
- SCN10A (sodium voltage-gated channel alpha subunit 10)
- CXCL10 (C-X-C motif chemokine ligand 10)
- EIF2B2 (eukaryotic translation initiation factor 2B subunit beta)
- PRKAA1 (protein kinase AMP-activated catalytic subunit alpha 1)
- EIF2B5 (eukaryotic translation initiation factor 2B subunit epsilon)
- VCP (valosin containing protein)
- EIF2S1 (eukaryotic translation initiation factor 2 subunit alpha)
- KCNK4 (potassium two pore domain channel subfamily K member 4)
- IER5 (immediate early response 5)
- GRIK2 (glutamate ionotropic receptor kainate type subunit 2)
- ADORA1 (adenosine A1 receptor)
- ANO3 (anoctamin 3)
- DNAJA4 (DnaJ heat shock protein family (Hsp40) member A4)
- LRP11 (LDL receptor related protein 11)
- NTRK1 (neurotrophic receptor tyrosine kinase 1)
- DHX36 (DEAH-box helicase 36)
- ANO1 (anoctamin 1)
- HTR2A (5-hydroxytryptamine receptor 2A)
- CRNN (cornulin)
- TRPA1 (transient receptor potential cation channel subfamily A member 1)
- HSPA1A (heat shock protein family A (Hsp70) member 1A)
- CRYAB (crystallin alpha B)
- SCRN3 (secernin 3)
- NFKBIA (NFKB inhibitor alpha)
- TCIM (transcriptional and immune response regulator)
- HSP90AB1 (heat shock protein 90 alpha family class B member 1)
- NMI (N-myc and STAT interactor)
- TAC1 (tachykinin precursor 1)
- HSP90AA2P (heat shock protein 90 alpha family class A member 2, pseudogene)
- MICB (MHC class I polypeptide-related sequence B)
- AKT1 (AKT serine/threonine kinase 1)
- FOXO1 (forkhead box O1)
- RBBP7 (RB binding protein 7, chromatin remodeling factor)
- UCP3 (uncoupling protein 3)
- EIF2B4 (eukaryotic translation initiation factor 2B subunit delta)
- MAPT (microtubule associated protein tau)
- DNAJA1 (DnaJ heat shock protein family (Hsp40) member A1)
- LYN (LYN proto-oncogene, Src family tyrosine kinase)
- HSPA2 (heat shock protein family A (Hsp70) member 2)
- IL1A (interleukin 1 alpha)
- HTRA2 (HtrA serine peptidase 2)
- EEF1D (eukaryotic translation elongation factor 1 delta)
- MICA (MHC class I polypeptide-related sequence A)
- NOS1 (nitric oxide synthase 1)
- CIDEA (cell death inducing DFFA like effector a)
- DNAJB4 (DnaJ heat shock protein family (Hsp40) member B4)
- SCN9A (sodium voltage-gated channel alpha subunit 9)
- HSPB2 (heat shock protein family B (small) member 2)
- CXCL12 (C-X-C motif chemokine ligand 12)
- HSP90AB2P (heat shock protein 90 alpha family class B member 2, pseudogene)
- HSP90AB4P (heat shock protein 90 alpha family class B member 4, pseudogene)
- HSP90AA1 (heat shock protein 90 alpha family class A member 1)
- MMP24 (matrix metallopeptidase 24)
- PSIP1 (PC4 and SRSF1 interacting protein 1)
- FGF1 (fibroblast growth factor 1)
- HIKESHI (heat shock protein nuclear import factor hikeshi)
- HSP90AB3P (heat shock protein 90 alpha family class B member 3, pseudogene)
- HSPA1B (heat shock protein family A (Hsp70) member 1B)
- TRPM2 (transient receptor potential cation channel subfamily M member 2)

GO term: response to temperature stimulus
Any process that results in a change in state or activity of a cell or an organism (in terms of movement, secretion, enzyme production, gene expression, etc.) as a result of a temperature stimulus.
Identifier: GO:0009266
Synonyms: response to thermal stimulus
Parent terms: is a response to abiotic stimulus
Child terms with annotated genes: response to heat (79); response to cold (29); detection of temperature stimulus (19); thermosensory behavior (1); cellular response to temperature stimulus (2)
